# Horsepox virus HSPV189 (Serine/threonine protein kinase)

Organism: Homo sapiens
Source: Enrichr library Virus-Host PPI P-HIPSTer 2020
Set type: human proteins that interact, or are predicted to interact, with a virus or viral protein
Resource: http://phipster.org/

Genes (139):
- FN1 (fibronectin 1)
- MAPKAPK5 (MAPK activated protein kinase 5)
- STK25 (serine/threonine kinase 25)
- STX3 (syntaxin 3)
- AP2A1 (adaptor related protein complex 2 subunit alpha 1)
- STK4 (serine/threonine kinase 4)
- BMX (BMX non-receptor tyrosine kinase)
- IRS2 (insulin receptor substrate 2)
- PKM (pyruvate kinase M1/2)
- PRKCB (protein kinase C beta)
- CDKN2A (cyclin dependent kinase inhibitor 2A)
- H2AC18 (H2A clustered histone 18)
- NPM1 (nucleophosmin 1)
- HDAC1 (histone deacetylase 1)
- CDK7 (cyclin dependent kinase 7)
- CDK5R1 (cyclin dependent kinase 5 regulatory subunit 1)
- SRPK1 (SRSF protein kinase 1)
- DAPK2 (death associated protein kinase 2)
- EIF4A3 (eukaryotic translation initiation factor 4A3)
- RAD23B (RAD23 nucleotide excision repair protein B)
- BCR (BCR activator of RhoGEF and GTPase)
- HSPA8 (heat shock protein family A (Hsp70) member 8)
- PLS3 (plastin 3)
- HSPA5 (heat shock protein family A (Hsp70) member 5)
- SRC (SRC proto-oncogene, non-receptor tyrosine kinase)
- PCK1 (phosphoenolpyruvate carboxykinase 1)
- GRK5 (G protein-coupled receptor kinase 5)
- MAP3K5 (mitogen-activated protein kinase kinase kinase 5)
- H2AC25 (H2A clustered histone 25)
- YWHAH (tyrosine 3-monooxygenase/tryptophan 5-monooxygenase activation protein eta)
- VRK2 (VRK serine/threonine kinase 2)
- CSNK2A2 (casein kinase 2 alpha 2)
- YWHAZ (tyrosine 3-monooxygenase/tryptophan 5-monooxygenase activation protein zeta)
- STAT1 (signal transducer and activator of transcription 1)
- JAK1 (Janus kinase 1)
- YWHAQ (tyrosine 3-monooxygenase/tryptophan 5-monooxygenase activation protein theta)
- CCND1 (cyclin D1)
- YWHAE (tyrosine 3-monooxygenase/tryptophan 5-monooxygenase activation protein epsilon)
- CCNB1 (cyclin B1)
- CSNK1E (casein kinase 1 epsilon)
- RPL27A (ribosomal protein L27a)
- PLK1 (polo like kinase 1)
- TTBK1 (tau tubulin kinase 1)
- CTNNB1 (catenin beta 1)
- CSNK1A1 (casein kinase 1 alpha 1)
- ATM (ATM serine/threonine kinase)
- PRKCQ (protein kinase C theta)
- TP53 (tumor protein p53)
- H2AC6 (H2A clustered histone 6)
- PSMD1 (proteasome 26S subunit, non-ATPase 1)
- CCNA2 (cyclin A2)
- CSNK1G3 (casein kinase 1 gamma 3)
- SFN (stratifin)
- BRAF (B-Raf proto-oncogene, serine/threonine kinase)
- PRKCD (protein kinase C delta)
- UBC (ubiquitin C)
- PDPK2P (3-phosphoinositide dependent protein kinase 2, pseudogene)
- PFAS (phosphoribosylformylglycinamidine synthase)
- PRKAR1B (protein kinase cAMP-dependent type I regulatory subunit beta)
- BARD1 (BRCA1 associated RING domain 1)
- SMAD3 (SMAD family member 3)
- IRS1 (insulin receptor substrate 1)
- IRAK1 (interleukin 1 receptor associated kinase 1)
- CDK5 (cyclin dependent kinase 5)
- BAG3 (BAG cochaperone 3)
- ITGA4 (integrin subunit alpha 4)
- CSNK2A1 (casein kinase 2 alpha 1)
- FYN (FYN proto-oncogene, Src family tyrosine kinase)
- PRKCA (protein kinase C alpha)
- TRIB3 (tribbles pseudokinase 3)
- MAP2K7 (mitogen-activated protein kinase kinase 7)
- ACTN1 (actinin alpha 1)
- MSN (moesin)
- YWHAG (tyrosine 3-monooxygenase/tryptophan 5-monooxygenase activation protein gamma)
- PRKACB (protein kinase cAMP-activated catalytic subunit beta)
- REPS1 (RALBP1 associated Eps domain containing 1)
- USP39 (ubiquitin specific peptidase 39)
- STAT3 (signal transducer and activator of transcription 3)
- CSNK1D (casein kinase 1 delta)
- YWHAB (tyrosine 3-monooxygenase/tryptophan 5-monooxygenase activation protein beta)
- NDUFA9 (NADH:ubiquinone oxidoreductase subunit A9)
- H2AX (H2A.X variant histone)
- CDK2 (cyclin dependent kinase 2)
- CSNK1G1 (casein kinase 1 gamma 1)
- GRB2 (growth factor receptor bound protein 2)
- PRKY (protein kinase Y-linked (pseudogene))
- CDK1 (cyclin dependent kinase 1)
- SUMO2 (small ubiquitin like modifier 2)
- EP300 (EP300 lysine acetyltransferase)
- TEC (tec protein tyrosine kinase)
- ITK (IL2 inducible T cell kinase)
- TRIM28 (tripartite motif containing 28)
- DYNLL1 (dynein light chain LC8-type 1)
- RAF1 (Raf-1 proto-oncogene, serine/threonine kinase)
- VCP (valosin containing protein)
- JAK2 (Janus kinase 2)
- LILRB1 (leukocyte immunoglobulin like receptor B1)
- GSK3B (glycogen synthase kinase 3 beta)
- PRKAR2A (protein kinase cAMP-dependent type II regulatory subunit alpha)
- ELAVL1 (ELAV like RNA binding protein 1)
- PRKCI (protein kinase C iota)
- LYN (LYN proto-oncogene, Src family tyrosine kinase)
- PHLPP1 (PH domain and leucine rich repeat protein phosphatase 1)
- TUBA1A (tubulin alpha 1a)
- PRKAA1 (protein kinase AMP-activated catalytic subunit alpha 1)
- VARS1 (valyl-tRNA synthetase 1)
- GSK3A (glycogen synthase kinase 3 alpha)
- MYC (MYC proto-oncogene, bHLH transcription factor)
- IRS4 (insulin receptor substrate 4)
- PDPK1 (3-phosphoinositide dependent protein kinase 1)
- CSNK1G2 (casein kinase 1 gamma 2)
- CDK11B (cyclin dependent kinase 11B)
- LIMK1 (LIM domain kinase 1)
- EGFR (epidermal growth factor receptor)
- JAK3 (Janus kinase 3)
- H2AC4 (H2A clustered histone 4)
- NEK6 (NIMA related kinase 6)
- APP (amyloid beta precursor protein)
- TUBB (tubulin beta class I)
- MAPK15 (mitogen-activated protein kinase 15)
- HNRNPA2B1 (heterogeneous nuclear ribonucleoprotein A2/B1)
- FGFR1 (fibroblast growth factor receptor 1)
- DAPK1 (death associated protein kinase 1)
- HSPA4 (heat shock protein family A (Hsp70) member 4)
- PRKAR2B (protein kinase cAMP-dependent type II regulatory subunit beta)
- SUMO1 (small ubiquitin like modifier 1)
- UBD (ubiquitin like modifier D)
- PSMD4 (proteasome 26S subunit ubiquitin receptor, non-ATPase 4)
- H2AC12 (H2A clustered histone 12)
- EPHB2 (EPH receptor B2)
- BRCA1 (BRCA1 DNA repair associated)
- MAP3K3 (mitogen-activated protein kinase kinase kinase 3)
- ABL1 (ABL proto-oncogene 1, non-receptor tyrosine kinase)
- H2AC7 (H2A clustered histone 7)
- MAPK3 (mitogen-activated protein kinase 3)
- CDK4 (cyclin dependent kinase 4)
- SRPK2 (SRSF protein kinase 2)
- ALK (ALK receptor tyrosine kinase)
- PRKACA (protein kinase cAMP-activated catalytic subunit alpha)
